# thin myometrium

Organism: Mus musculus (genes given as human orthologs)
Source: Harmonizome dataset MPO Gene-Phenotype Associations
Set type: phenotype
Association: gene-phenotype associations from phenotyping studies of knockout mice
Measurement: association by various assays depending on phenotype

reduced thickness of the smooth muscle coat of the uterus, which forms the main mass of the organ and surrounds and supports the endometrium (Mammalian Phenotype Ontology, MP_0008257)

Genes (9):
CYP19A1 FANCL KPNA1 LHCGR MEOX2 NPC1 NPR2 PAX8 WNT7A

Link: http://www.informatics.jax.org/searches/Phat.cgi?id=MP:0008257
